Organism: Candida parapsilosis CDC317
Source: Gene Ontology annotations
Aspect: biological process
Evidence codes: IEA electronic annotation

Genes annotated directly: acts upstream of or within, IEA (4):
CPAR2_203120, GGA2, APL4, ENT3

GO term: endosome to plasma membrane protein transport
The directed movement of proteins from the endosome to the plasma membrane in transport vesicles.
Identifier: GO:0099638
Parent terms: is a intracellular protein transport; is a endocytic recycling; is a establishment of protein localization to plasma membrane; is a protein localization to plasma membrane
